GO term: arylformamidase activity
Species: Saccharomyces cerevisiae S288C
Database: Gene Ontology annotations
Description: Catalysis of the reaction: N-formyl-L-kynurenine + H2O = formate + L-kynurenine.
Identifier: GO:0004061
Parent terms: is a hydrolase activity, acting on carbon-nitrogen (but not peptide) bonds, in linear amides
Aspect: molecular function
Evidence codes: IBA biological aspect of ancestor; IDA direct assay; IEA electronic annotation; RCA reviewed computational analysis

Genes annotated directly (2):
- BNA3 (kynurenine--oxoglutarate transaminase): enables, RCA (part of NAD+ biosynthetic process; occurs in cytosol; has input water; has input N-formyl-L-kynurenine zwitterion; has output hydron); RCA (part of L-tryptophan catabolic process; occurs in cytosol; has input water; has input N-formyl-L-kynurenine zwitterion; has output hydron)
- BNA7 (arylformamidase): enables, IDA PMID:18205391; IEA; IBA; RCA (occurs in cytosol; has input water; has input N-formyl-L-kynurenine zwitterion; has output hydron; has output formate); 2 more
